Cell type: Embryonic stem cell, Bone
Species: Mus musculus
Database: CellMarker 2.0
Cell Ontology: CL:0002322
Papers: Single nucleus RNA-sequencing defines unexpected diversity of cholinergic neuron types in the adult mouse spinal cord. Nature communications 2021 (PMID 33931636)
Tissue: Bone
Condition: normal

Marker genes (6):
- Alcam (activated leukocyte cell adhesion molecule): experiment (PMID 33931636)
- Foxp1 (forkhead box P1): experiment (PMID 33931636)
- Isl1 (ISL1 transcription factor, LIM/homeodomain): experiment (PMID 33931636)
- Isl2 (insulin related protein 2 (islet 2)): experiment (PMID 33931636)
- Lhx3 (LIM homeobox protein 3): experiment (PMID 33931636)
- Mnx1 (motor neuron and pancreas homeobox 1): experiment (PMID 33931636)
